Curated Gene Ontology annotations of one organism
Evidence codes: ISS sequence or structural similarity

mitochondrial inner membrane (cellular component, GO:0005743)
- MT-CYB (Cytochrome b): located in, ISS

Organism: Sylvilagus aquaticus
